Compound: PD227108
Species: Homo sapiens
Database: Probes & Drugs

Targets (4):
- GAA (alpha glucosidase): biochemical pActivity 4.25
- MAPT (microtubule associated protein tau): biochemical pActivity 5.08
- TGR: biochemical pActivity 4.4
- TP53 (tumor protein p53): biochemical pActivity 5.4
